Compound: Kinome_683
Species: Homo sapiens
Database: DSigDB
Evidence: kinase inhibitor profiling, Roche panel

Targets (7):
- LYN (LYN proto-oncogene, Src family tyrosine kinase): Ki 12.5893 nM
- MAP4K5 (mitogen-activated protein kinase kinase kinase kinase 5): Ki 12.5893 nM
- ERBB4 (erb-b2 receptor tyrosine kinase 4): Ki 5.01187 nM
- IGF1R (insulin like growth factor 1 receptor): Ki 3.98107 nM
- LCK (LCK proto-oncogene, Src family tyrosine kinase): Ki 10.0 nM
- ERBB2 (erb-b2 receptor tyrosine kinase 2): Ki 3.98107 nM
- MAPK9 (mitogen-activated protein kinase 9): Ki 12.5893 nM
